# CHLORPHENESIN CARBAMATE

Organism: Homo sapiens
Source: DSigDB
Evidence: PubChem bioassay activity

Targets (2):
- ABCB1 (ATP binding cassette subfamily B member 1)
- ITGA4 (integrin subunit alpha 4)
